Gene list: HP_PATENT_FORAMEN_OVALE
Species: Homo sapiens
Database: MSigDB 2026.2.Hs, Human Phenotype Ontology
Description: Patent foramen ovale. Failure of the foramen ovale to seal postnatally, leaving a potential conduit between the left and right cardiac atria. [HPO_CONTRIBUTOR:DDD_dbrown, https://orcid.org/0000-0002-0736-9199]
Exact source: HP:0001655

Members (157):
ACADVL, AFF4, AGO2, ALG12, ALPK3, AMMECR1, ANAPC7, ASCC1, ATN1, ATP6V1E1, ATXN7L3, B3GAT3, BICRA, CACHD1, CACNA1C, CACNA1D, CCNQ, CCT3, CDC42BPB, CDK8, CEP295, CHMP1A, CHST3, CIROP, CLXN,
COL11A1, CREBBP, CSGALNACT1, DAW1, DDX6, DHRS3, DNA2, DPF2, DSE, DST, DVL3, EHMT1, EP300, ESAM, FANCI, FBXL4, FBXO22, FBXW11, FEM1B, FGF4, FIG4, FLCN, FLNA, FOCAD, FOXF1,
FRA10AC1, FRYL, GATA6, GNB5, GNPTAB, HACD1, HSPA9, IFT56, IGF1R, IPO8, KATNB1, KDM1A, KDM2B, KDM6A, KMT2D, KRAS, LDB3, LMNB1, LONP1, LTBP4, LZTR1, MAP3K7, MAX, MED11, MED12,
MED13L, MED16, MID1, MRPL3, MTX2, NAA10, NCAPG2, NDE1, NF1, NIPBL, NKX2-1, NKX2-5, NONO, NOTCH1, NRAS, OCLN, PACS1, PAN2, PHGDH, PIGN, PKDCC, PLD1, POGZ, POLR1A, PPP1CB,
PPP1R13L, PPP2R5D, PRIM1, PRR12, RAC1, RAI1, RBSN, RELN, RERE, RIPK4, RNU4ATAC, ROBO1, RPL3L, RSPRY1, SCUBE3, SDHD, SETD1A, SH3PXD2B, SMAD6, SMC3, SMG8, SNRPN, SOX17, STAG2, STAMBP,
STAT1, STK4, SUCLG1, TALDO1, TASP1, TBX20, TBX5, TGFB3, TGFBR2, THSD1, TKT, TM2D3, TMEM147, TMEM94, TRA2B, TRIP4, TRRAP, TSFM, TWIST1, UBE2A, UBR7, UFC1, UGGT1, UNC13A, VPS33A,
VPS33B, WDR35, WDR37, WLS, YY1, ZIC3, ZNF699
